microRNA set: GO0044241 lipid digestion
Species: Homo sapiens
Database: miEAA, miRWalk GO mature

microRNAs (2):
- hsa-miR-148b-3p
- hsa-miR-335-5p
